RBFOX1 (Homo sapiens): relations recorded in MSigDB transcription factor motif sets

RBFOX1 has its expression controlled by ALX1; AR; ATP12A; CEBPA; CEBPD; CUX1; DBP; E2F1; ELF1; EN1; ESRRA; FOXA1; FOXC1; FOXD3; FOXF2; FOXJ1; FOXJ2; FOXO1; FOXO3; FOXO4; FOXQ1; GATA6; HLF; HNF1A; HNF4A.
RBFOX1 has its expression controlled by HOXA4; HSF1; IRF7; LEF1; LHX3; LMO2; MAF; MAFG; MAZ; MECOM; MEF2A; MEIS1; MSX1; MYOD1; NF1; NFE2L1; NR1H3; ONECUT1; PAX4; POU2F1; REPIN1; RORA; SP1; SREBF1; SRY.
RBFOX1 has its expression controlled by STAT4; STAT5A; STAT5B; STAT6; TCF3; TFAP4; TRAF4; VSX1; YY1; ZBTB18; ZHX2.